Organism: Homo sapiens
Source: Harmonizome dataset GeneRIF Biological Term Annotations
Set type: biological term
Association: gene-biological term associations from literature-supported statements describing functions of genes
Measurement: association by literature curation

Genes (39):
- EGLN3 (egl-9 family hypoxia inducible factor 3)
- MAP3K8 (mitogen-activated protein kinase kinase kinase 8)
- FASN (fatty acid synthase)
- KMT2A (lysine methyltransferase 2A)
- HMGA2 (high mobility group AT-hook 2)
- CLDN3 (claudin 3)
- MIRLET7A1 (microRNA let-7a-1)
- CDKN2A (cyclin dependent kinase inhibitor 2A)
- DDIT3 (DNA damage inducible transcript 3)
- CXCL1 (C-X-C motif chemokine ligand 1)
- LHX6 (LIM homeobox 6)
- DLG1 (discs large MAGUK scaffold protein 1)
- OGFR (opioid growth factor receptor)
- TGFB1 (transforming growth factor beta 1)
- CDKN1B (cyclin dependent kinase inhibitor 1B)
- CD34 (CD34 molecule)
- CDKN2C (cyclin dependent kinase inhibitor 2C)
- MMP3 (matrix metallopeptidase 3)
- BRCA2 (BRCA2 DNA repair associated)
- STT3A (STT3 oligosaccharyltransferase complex catalytic subunit A)
- AHRR (aryl hydrocarbon receptor repressor)
- ACTA1 (actin alpha 1, skeletal muscle)
- CD44 (CD44 molecule (IN blood group))
- ARG2 (arginase 2)
- MEN1 (menin 1)
- PTEN (phosphatase and tensin homolog)
- ACSL5 (acyl-CoA synthetase long chain family member 5)
- CLDN4 (claudin 4)
- PSMB9 (proteasome 20S subunit beta 9)
- NIBAN1 (niban apoptosis regulator 1)
- MAFB (MAF bZIP transcription factor B)
- TFAP2C (transcription factor AP-2 gamma)
- PRKCA (protein kinase C alpha)
- LCN2 (lipocalin 2)
- FXYD5 (FXYD domain containing ion transport regulator 5)
- PSCA (prostate stem cell antigen)
- CUX1 (cut like homeobox 1)
- LLGL2 (LLGL scribble cell polarity complex component 2)
- CCNE1 (cyclin E1)

Set: neoplasias
